Therapeutic Target Database, successful target

Drugs by highest clinical status
Approved: Tapinarof; Romiplostim (modulator)
Phase 2: RVT-505 (modulator)
Phase 1: IK-175; BAY 2416964
Clinical trial: AT-177
Preclinical: CB7993113; 2-(1H-indole-3,-carbonyl)-thiazole-4-carboxylic acid methyl ester
Investigative: 6-Formylindolo[3,2-b]carbazole; CH-223191

Function: Binds to the XRE promoter region of genes it activates. Activates the expression of multiple phase I and II xenobiotic chemical metabolizing enzyme genes (such as the CYP1A1 gene). Mediates biochemical and toxic effects of halogenated aromatic hydrocarbons. Involved in cell-cycle regulation. Likely to play an important role in the development and maturation of many tissues. Regulates the circadian clock by inhibiting the basal and circadian expression of the core circadian component PER1. Inhibits PER1 by repressing the CLOCK-ARNTL/BMAL1 heterodimer mediated transcriptional activation of PER1. The heterodimer ARNT:AHR binds to core DNA sequence 5'-TGCGTG-3' within the dioxin response element (DRE) of target gene promoters and activates their transcription. Ligand-activated transcriptional activator.
Synonyms: bHLHe76; Class E basic helixloophelix protein 76; Class E basic helix-loop-helix protein 76; AhR; Ah receptor
Gene: AHR
Target: Aryl hydrocarbon receptor (AHR)
